EZH2 K562 hg19
Homo sapiens, Enrichr library ENCODE TF ChIP-seq 2015

Set type: target genes near binding peaks of a transcription factor in ChIP experiments
Resource: http://genome.ucsc.edu/ENCODE/downloads.html

Genes (2000):
PLXDC2, FLJ33534, LOC100128811, KCNMB2, NUP160, SMG5, C1orf50, HID1, RPS26, GABRR1, PNO1, ELOF1, NEUROG2, ABCG8, LOC100506305, ICE1, PAFAH2, TOR1AIP1, ALDH9A1, COPS4, RWDD1, NUP107, SH3BGRL2, EFCAB5, SLC4A11,
CIAO2A, SRRT, IZUMO1, CEP350, CDK15, ZDHHC5, DNAH8, HAVCR1, ARFGEF3, SRD5A2, GIMAP6, CCDC97, DYNLRB1, PDRG1, GPR37L1, PAQR8, ZCCHC9, OR4D5, TP53, CRX, ATP5MC1, LOC440288, KIF2C, JHY, OR51V1,
ABR, LOC392196, LOC100630923, TMEM270, ALKBH1, TMEM106B, WASHC4, GALK2, DDB1, TMEM63C, ASH2L, CCDC28B, BBS4, CHM, HPN, RNF180, TMED2, FRG1, KRT36, MIR3124, GH2, MMACHC, CEP70, PRKCSH, PXMP4,
ZBED8L, STARD10, LHFPL5, ZNF695, HEATR5A, KPNB1, TOMM20, MDS2, MIR3193, NDUFB9, WIPF2, IK, CDK7, RFX5, NUDT12, SRF, AURKC, NRK, LOC283624, ZNF850, SNORD88A, EPM2AIP1, PAGE3, BRCA1, PEX7,
TRAM2, NME1-NME2, IPPK, SCRN2, PRPF31, ATG4C, C9orf43, CHPT1, COMMD2, BATF, PLS1, BABAM1, TMEM14B, EIF3L, PGBD2, KCNS3, RUBCN, LOC100507489, NT5E, ITFG2, LOC100507246, HS3ST3B1, LOC100507003, CACTIN, WDR41,
BLZF1, ABHD3, MFAP5, CH25H, TTC41P, MARK1, IER2, LIF, BLMH, KIAA0825, AP3B1, AKAIN1, CMTR1, TACO1, LMTK3, MTCH2, CWC25, LINC01433, HMCN1, SEPHS2, ALG1L2, LOC284379, XAB2, ARPC4, S100PBP,
CSRP3, TRAF5, CCDC160, COQ8B, CSTPP1, LMBRD2, ACTA2, MTF2, RPL17, SLIRP-OT1, UFC1, EIF3M, VRK3, HCCAT5, TPD52, LTA4H, ZNHIT1, CDH3, PGP, SMC2, PPP3CA-DT, RBM42, LOC100130557, SLC28A1, RCSD1,
SNRNP70, TIMM17B, PRR7, MRPS23, INTS14, ZNF691, SH2B2, SMIM8, MIR611, VTRNA1-1, CD52, SERAC1, LOC219347, ANKRD44, NCAM1, RPS9, SV2C, SERPINE1, ABHD1, NSFL1C, TXLNA, MTIF2, ERH, PRP4K, LOC100129027,
HAPLN4, ZNF670, SNORA16A, NFX1, GEMIN6, AKR1A1, MARVELD3, H2BC5, CENPF, CCDC163, PCK1, TMEM267, EHD3, MATN2, TRIP11, UBE2N, ZSCAN5B, NUMA1, PDE1C, ZNHIT6, IPO8, DCLRE1C, SRP54, GCNT7, PLOD3,
XKRX, NOB1, ITPKC, MITD1, HDAC3, NME7, NASP, ZDHHC11, DHRS7, ZNF212, MIR30B, SORL1, SLC19A2, COXFA4, PI4KB, ORC5, ZNF230, LOC148824, NMNAT2, G2E3, COQ10A, SLC19A3, WFIKKN2, SNORD4A, PCGF5,
SUOX, ZDHHC23, GOSR1, AGBL5, FCRLA, RARA, HTR1D, PLA2G7, GEMIN7, POU6F2, UBALD2, CLIC2, PDCD7, ZRANB2, TIMM9, TMPRSS6, PLAGL1, DYNC2H1, ERI1, GSTK1, LOC284440, PCDHGA10, MBOAT4, CCDC9B, RYR2,
ARMC1, EBI3, NRBF2, FGFR1OP2, PDAP1, CST11, FAM114A2, TUT1, KLC2, NME6, SRSF10, FAM193B, LOC283050, UNC50, MRPS12, OS9, ZNF526, LOC100507377, RGL2, SEM1, PSMD9, DNAJC25, SUPT7L, MMP7, TAF11,
ZNF77, PDCL3, MAJIN, NOP16, EVI5, FAM32A, HNRNPM, POLR2B, ZMYND11, TAX1BP1, SELL, ZBTB7C, USE1, PICALM, U2AF2, TARM1, PCED1B, SAR1B, TRMT11, PORCN, SELENOF, CXorf38, DMAC2, TMEM164, UGGT1,
COL24A1, NBR1, TACR1, NUFIP2, KRT222, CCDC32, HM13, ENDOU, GFRA2, MTMR2, KTI12, SPRYD4, BBS1, RNF25, MCM4, BACE1, RMI2, TUBGCP3, LIPG, PAK6, MYOF, C1GALT1C1, KAT7, RSRC2, SMPDL3A,
MAGED2, NUP85, FAM149B1, GPATCH8, CA11, LIX1L, ATP11AUN, MIR1204, KRT16, COPB2, SNORD52, SOWAHB, NWD1, STMN2, SPAG8, DDIT4, B4GALT5, DEPTOR, LMAN2L, TXNDC9, MIXL1, EPRS1, NME1, SYVN1, FAM53C,
BRF2, SERF2-C15ORF63, VPS33B, CHCHD5, MRPL53, ZNF684, SPATA13, SH3RF2, H2BC8, PSMC2, ALG14, CCT7, INTS5, MIR626, DGUOK, SPAG5, RCC1, TLN2, FGD1, HSD17B11, NEIL3, UFL1, E2F4, MCUR1, ZNF646,
RUNDC3A, TMEFF2, LRTOMT, CFAP107, GBP6, FBXL9P, DPY30, ZNF285, MED17, MIR518A2, BANF1, OR9Q1, SLC25A20, NDUFB10, ZNHIT2, KDM4A, LRP4, SFTPA1, MRAS, COMMD4, IFI6, GBP4, ZFYVE19, F2RL1, RAB3IP,
TMCO1, AP3M2, UBR4, BCAR3, MIR3652, VPS33A, PA2G4P4, ZNF655, FEN1, ADAT1, TRIM58, FAM99B, SCARNA13, PTGIR, CDC7, HAUS2, MTBP, UMPS, LOC340515, MIR4727, RNASE1, CEP19, SNORA61, RPL39, ABCG2,
RNF34, GTF2H3, DNAH11, STEAP4, CNEP1R1, FARSA, LZIC, ALOX15, AHSP, NRROS, FDX1, NBR2, GRINA, ZFP62, CACNG6, ZNF669, GFM1, SYS1, ACSS1, MIR449C, DACH1, GINS3, MIR4257, TMBIM4, NOL9,
MCU, SELENOH, LAIR1, POLR1G, TSLP, MARCHF4, SLIRP, RPP40, ZNF432, LOC100499467, MRPL13, LYRM7, MIR4706, TSEN15, SPPL2A, NEUROG3, BUD31, ACBD7, TECTB, EXOC2, RAD51D, SGSM1, PPP1R3G, HCAR1, ZBTB14,
MCM3AP, IQCB1, FILIP1, NME5, LOC100289561, DHX35, DNAI3, SMG8, TMEM14A, LEO1, LOC100131067, SLC22A3, ZNF780A, F5, EGR1, SNORD1C, STOX1, RPL36A-HNRNPH2, SLC17A2, IST1, VPS36, NUDT5, TRIM78P, OPA3, TMUB2,
MRPL57, BCL2A1, MOXD1, STX10, VPS26C, POU5F1B, B4GALT3, PLEKHB2, ADAM23, CUL9, METTL6, TSNAX-DISC1, LINC00339, GPN3, ENTPD5, ITGA10, ULK4, PP2D1, ZNF785, ZNF195, QRFPR, MIR522, GHSR, FAM215A, DNAJC25-GNG10,
TFPT, MTHFD1L, OR7E91P, ZNF674, C1QTNF2, NEDD4, RBM43, USP48, PPY2P, ENO4, NPHP1, SNW1, ZNF235, MIR3122, FRK, ZNF614, PLXNB3, PMP22, MIR4681, IGSF23, ZNF462, DCAF11, SLC35F3, LOC374443, ZMYM1,
TMEM144, CRYL1, A4GALT, MAT2B, TDRKH, DEPDC1B, CBFA2T3, PON3, BCL7B, GTPBP3, PDE1A, LURAP1, DIRAS2, ERVFRD-1, TIPRL, CFAP65, VBP1, GTF2A1, ZUP1, GGA3, SRSF8, RPS12, EIF3F, TRIM6-TRIM34, DDX28,
COPS5, ZNF410, LOC284798, RECK, EHD1, TAC1, CTSG, SLC25A40, RFPL2, LOC401588, ZMPSTE24, LMAN2, AASDHPPT, PTENP1, FTH1, EFCAB7, AP3S1, CPA6, MIR4766, LOC387647, ZNF304, REEP1, PCTP, NLRP12, ZNF551,
NAGLU, TERF2IP, CITED2, HADHA, IL17D, DUSP21, SLC38A2, HSPA1L, SGK2, SF3B6, HPD, VPS41, SNAPC2, LEPROT, GIPR, SLC35D1, TMEM258, LARP7, TANGO6, NECAP2, ZSWIM1, ATP6V1D, CLHC1, LGI1, YJU2,
SNX1, EIF3I, RGS5, MPP7, NUCB2, KARS1, SIGLEC5, VPS45, TDP1, SPMIP8, LOC440117, DLGAP5, EXOSC10, NLRP13, MIR4783, SNCAIP, SIRT4, EPHB6, RXRG, ANGPTL4, HMOX2, CYP27A1, VTRNA1-3, PLEKHA8P1, RORB,
RUMY4, ANAPC15, CCDC106, CD320, ASAH2B, CCDC170, SLAMF6, ZNF581, CTDSPL2, LOC100505839, LINGO3, VTRNA1-2, PGGT1B, RPUSD2, ALAD, C6orf52, LTK, SEMA7A, EAF2, DRC8, LRRC40, LDHA, DDX10, HAX1, AMER3,
SLC30A6, MRPL46, KCNH8, MAN2C1, LOC286467, AATF, USP1, ARMC9, FBXL19-AS1, MYL4, SAE1, AREL1, ARL5A, SH3BP5L, C7, C1QTNF4, FGF6, ACER1, M6PR, FANCM, WDR31, ITGA2B, CADPS2, SNORD75, MTRF1,
SLC4A1AP, MTNR1B, VPS13D, NUDT13, RGS7BP, LOC221122, ANKRD34A, PCIF1, LMNB1, NDUFS7, ARHGAP4, PIGV, SLC39A1, LOC100130581, LOC646626, SYS1-DBNDD2, TSPAN16, BCL10, HES7, DNTTIP2, ADAT3, LOC339822, ZNF546, ZNF396, SKA2,
PAM, PPT1, GET3, TMEM116, DEF6, SYNE2, BMAL1, THEM4, IFT46, SYTL2, COX7A2, MARCKS, PIK3CD, EMC4, BBOF1, LOC100506451, TMT1A, PERM1, U2SURP, LRRC42, GSPT2, MIPOL1, OGFOD2, DNMT3A, LOC284385,
MIR3678, PRKRIP1, CEACAM20, ASB16-AS1, RNF182, TRIM23, MINDY1, RLN3, LOC100270746, ARID2, NOX1, POLH, SRP72, PEX6, VASH1, MYOCD, MIR517A, FAM218A, CASQ2, GPR12, ZCCHC18, TSC22D3, DHRS12, RAP1B, COX11,
TFR2, PTRH2, METTL16, CLPSL2, CD74, CPLANE2, BOC, C9orf50, LRRC8D, WASF2, GREB1L, USP30, SIGLEC14, C5orf24, UBLCP1, GSTM2, HRH3, ARMCX5-GPRASP2, PRICKLE1, LOC100130301, NDUFS4, MRPS7, MPEG1, GTPBP10, PPP2R3C,
HAP1, PTPN21, NFKBIA, MIR770, OCA2, DKKL1, ABLIM2, LYSMD3, GALM, LEPR, RSPH4A, AGO3, HPS5, INO80B-WBP1, SLC16A14, PRTG, SCG5, CD33, GABPA, RGL3, UBE4B, SETD9, PTPN14, PDE12, PMVK,
CNOT1, OIP5, RNF222, TMEM234, CDK5RAP1, TGFB3, LOC283731, HERC6, LOC729013, PARN, PRR13, LOC100302650, TMEM248, CCL3, ASXL1, FAM111A, FAM161A, AP4B1, KIAA0040, ZNF776, NQO1, MBTPS2, ZNF300, ARL1, SNRNP200,
ANKUB1, LOC147727, ERAL1, MORC4, MYOT, DNAAF10, SIGLEC17P, MSH4, ACYP2, SNHG11, RASAL1, KCTD20, FRMD4A, STXBP4, GBA1LP, CMC2, SNHG6, CSHL1, ZNF622, GJA5, GTF2H5, POLR3D, ISOC2, DCDC1, TOMM6,
CD86, OR4K2, LAIR2, SLC7A2, SHD, ZC3H4, CD69, MAD2L1, AGTPBP1, DNAAF19, BMS1P4, LIPT1, JUN, FMN1, SWSAP1, SMIM5, SPAG5-AS1, S100Z, NCBP2, ASCC1, MGRN1, TEX38, FBXO28, LOC286442, ZNF93,
PGCKA1, RPL26L1, MEGF10, ZNF266, MIR5047, RPS19, PLK1, IL4I1, PREPL, APOOL, TRAPPC3L, ZNF252P, AK5, MCOLN3, MIR591, ZNF252P-AS1, SRSF4, ITGB4, SIX6, UQCRH, EXD2, HEXIM2, EMP2, KRT17, PMEL,
ZFYVE26, SLC43A1, ATG7, TMEM79, COPZ1, ST6GALNAC1, EIF1AD, CLXN, POLR2C, SLC60A2, NUF2, OAS2, LYL1, EEF1A1, RCAN2, GTSF1, MXD1, IFTAP, STARD3, CNTNAP2, SRGAP1, MYO6, EPSTI1, ZACN, TMEM215,
LOC100287559, AP1M1, DHPS, NEU1, ZNF226, VPS25, NMRAL1, NCKAP1L, ST6GALNAC2, NOC3L, NCR1, PPOX, AP4E1, MIR3184, SEZ6L, MOSPD2, RBM3, ACP2, SNORD60, CMPK1, VEGFA, ZBTB8A, RAB23, SCAF11, ECH1,
RFC2, ACP7, MRPL21, TCEAL9, SCARNA2, S1PR1, GTF2F2, RPS7, TAF13, EIF4E2, GABPB1-IT1, MFAP1, DNAJC2, SMIM14, WEE1, PARP4, ARHGAP5-AS1, SGO1, SNORA56, TIMP1, AAAS, MZF1, DBF4B, ANKRD29, LOC100507299,
ATF7, NDC1, HAVCR2, FAXC, KLK5, HIKESHI, TMEFF1, SNHG3, LUC7L3, RBM22, STYXL1, PRR11, CCBE1, LINC00482, CENPW, LPCAT2, FLJ45983, TTC9C, SEMA4B, TESPA1, MOV10, LOC100652739, COA7, ZNF425, AGAP2,
RHBDD2, OTX2, VIPAS39, IL1B, B4GALNT2, SRP19, RAB15, ZSCAN21, NFYC, ADTRP, MB21D2, CNPY3, PRR14, DEFA5, RPLP0P2, NFXL1, DAB1, ITGA2, TIPE3, MID2, HNF1B, TRAPPC4, SNORD47, SESN2, NPHS2,
IL11, ATXN2, MTERF4, GTPBP2, SNORA28, POLR3GL, TP53I3, SIRAL1, SYTL4, GABPB2, ITM2A, EFCAB13, LOC440700, FAM171B, NDUFA2, ZSCAN31, PSIP1, DDX39A, SSU72, FBXL13, FOXA2, ACTB, LOC388796, RPL38, RBM10,
PLPPR4, CNRIP1, AUNIP, RPL35A, NUDT4B, FGD6, RPL10, MATN3, DPAGT1, MPV17, MIR1296, DNAJC19, CYP26B1, CDKL3, MED28, TMEM170A, PHAX, SARS1, CHRNB3, MTHFD2, TM4SF19, PXT1, ZNF253, PDCD6, CD274,
ATP8A2, RPL22L1, ALG3, LDLR, IL31RA, CKAP2, ZNF565, ZRSR2, ZNF408, RNF123, GAS5, NUDT17, ASRGL1, CHMP4B, ZNF300P1, HBBP1, ZNF14, NIPAL4, LAMA4, PGR, DHX9, CCR10, CAMKMT, AURKAIP1, TEFM,
OTUB1, ZNHIT3, LOC286177, MGAT2, ZGRF1, LOC100506071, ZNF563, UPK1B, ST7-AS1, LOC648809, COPS2, RSBN1L, FAM99A, KLRC4, TIMELESS, CSTF2, OR8B8, SNORD87, MIR4521, DBT, DDX55, RNF41, TIGD1, ATP13A4, MIR548H2,
ST3GAL6, TMEM62, ATG12, TRIM59, PABPC1L, LRRC28, IGFL3, MIR320A, UBE2I, GPATCH11, CCL2, GPKOW, BICDL3P, DNM1L, CCDC43, TOR1AIP2, HYKK, PGM1, HS6ST3, CENPN, VPS11, H4C4, TRIM5, NUP62, IGF1,
AKAP7, CRY1, PINK1, DEFB121, TMEM54, BLOC1S6, TMEM232, RPS27, MIR3676, EAF1, LOC100130155, MIR3189, POP4, MICU1, VAV3, SEC11A, CENPQ, ANXA11, VPS51, CD177, MPV17L2, GPR108, EBF2, KIAA1191, SLC39A9,
HARS1, DERL1, LOC100507206, COX6A1, CILK1, RIC3, TARS1, TADA3, ELMOD3, TBL1X, EIF2S1, RAB14, DCST1, HLTF, SEC24C, SLC16A8, FYTTD1, DENND4A, DNAJC17, STAT3, PTS, EEF2K, CTSV, PBDC1, DNAJC24,
TMEM223, TSLIG1, ZCCHC4, NEK6, C11orf58, LOC283888, TMEM126B, NXNL1, H2AC8, UTP3, GUF1, CES1P1, FSCN2, GCM1, NDUFAF1, PHACTR4, HSP90B1, SAMD15, PRPSAP2, ZNF668, MS4A2, LOC284080, IL20RA, LOC100133315, IKZF3,
DNAJC16, NUDCD3, TRIAP1, KRT86, PHGDH, ABCA15P, FLJ36000, ZDHHC9, ACR, CIBAR1-DT, CD2BP2, MIR1208, PTGR2, SNORD81, TIMM10, LOC100505702, TMED1, PPM1G, EHHADH, AXDND1, ADAM19, GPATCH3, CRACD, LOC100289230, METAP2,
IGHMBP2, MAP3K6, ZNF709, ZBED5, DHX8, NDRG4, SYT13, GGCX, RNF121, PAK1IP1, EVC, ZNF714, ZKSCAN4, POLR1B, COX7B, ATXN7L3B, POP7, MRPL11, FSIP1, DYNLT4, C2CD4B, EWSR1, MAGEB2, CCDC39, RAB5IF,
MIR223, LYRM9, LINC01621, STEEP1, HIGD2A, IMP3, ALDH3A2, ARPC4-TTLL3, VMP1, RPS25, CPNE6, MLH1, PIP5K1C, PSD3, MEGF8, SESTD1, H2BC15, MIR663A, SAGE1, TXNIP, CDC27, SYN1, ABRA, TRHDE, FAM229B,
SLC35E1, GOLM1, KDM8, OPHN1, LARS1, COASY, RNF7, COL8A2, CSE1L, CHAC2, USP18, LOC100505648, SRSF11, DHDDS, LOC284801, RAD51, ZNF292, LOC100233209, CHST6, KIAA0586, RUVBL2, HEXIM1, TAF12, MTMR9, PPP1R13L,
EEF1G, MLC1, TBC1D8B, MFAP3, STARD13, LOC389705, PRKDC, PDYN, MTOR, LOC100506649, PLOD1, PCLAF, PNKP, ARMCX5, RNF149, LMNTD1, LOC100507600, IL18, LRCH2, CES1, MIR301A, ZNF248, N4BP2L2, GPR87, AK2,
IRF9, EIF2S3, SLFN5, SPTSSB, MBNL3, RPL22, GSTCD, MSS51, HTR6, GNG7, MINDY2, ZSCAN10, PKLR, SYAP1, CDK2, HCAR3, HIGD2B, SLC2A12, AKIRIN2, ADAM5, RNF130, H4C3, RASAL3, PYCR2, ZNF229,
USP5, ANAPC16, TENT2, DKFZP434J0226, ZNF670-ZNF695, RPA2, CTDSP1, XPO5, JTB, CLEC2B, RUFY4, ARMC10, PELI2, CGB7, MATK, SNX15, MIR1537, PGAM2, FCF1, MAN2A2, ZNF484, TMEM167B, KDM1A, TIGD2, UBTD2,
DUSP26, PRC1, CD300C, LATS1, P2RX3, LINC00028, RETSAT, RAB6D, VDAC2, TXLNG, ZNF350, LALBA, FOXD3, C16orf82, NEMF, ETFA, TXNL4B, TSR2, MALT1, DLK2, H2AC15, ICAM1, LHCGR, PMFBP1, GALC,
FAM227B, DBX1, LOC401109, OR10G2, PFDN1, ZNF75A, ZNF777, ODAD3, RNU11, MRPL51, TRIQK, ZNF564, CCDC107, FGL2, BICD1, HADHB, TPRKB, CYB561A3, TUBE1, LOC100505715, SCGN, CUL2, EXTL2, CAMTA1, MRPS11,
SULT2A1, PSKH2, DMBX1, SERTAD4-AS1, TEX11, PSMB3, SAMD10, TAF7, PSMD8, MAD2L1BP, EID2, AP3S2, INTS13, ABCD1, SPIC, CCDC167, CEP85L, RNF6, CYBA, IKBKG, ZNF843, MIR1324, EFTUD2, RPL37, GFM2,
RPL27, ECD, CFAP300, UBAC2, FZD6, ERCC5, PLA2G1B, PODNL1, LOC442028, FBXO39, FBF1, ZFYVE16, SUCLG1, SVIL, IGFL4, GADL1, DLAT, TASL, ZNF391, CLGN, NCAM2, ZNF335, CCDC73, PSMC5, VIM,
PSMA3-AS1, ABCF3, ARHGAP1, CALM2, HS2ST1, MTERF1, DAAM1, SETD7, PCDHGA11, CCNC, DNAH6, HECW2, DNAJC18, INO80B, APBB1IP, POMGNT2, TAF6, MEAF6, TXLNB, SUGCT, MIR371A, ATP5MG, TSPEAR-AS1, RGS6, LOC254128,
ALDOC, RPS6KC1, LOC100268168, RYBP, EXOSC6, TSG101, STIL, LOC100507064, NKAPD1, MBNL1, LBR, GRIPAP1, SNUPN, CETN3, ANO8, XAF1, RPUSD4, MIR3616, SNORD54, AQR, LOC392232, HNRNPCL1, AQP10, TOX, TATDN1,
CCIN, TCF7, CA1, RNU12, CCL24, SLC32A1, COA1, EIF2B1, HMGA1P7, SENP2, SP8, ZNF426, MIR635, ALG8, MIR139, SNORD76, TMEM101, BTN2A1, ANXA2R, MS4A3, TMEM208, WDR37, KNTC1, BLOC1S2, NKX2-2,
SF3B5, OR10V1, SNORD30, ZMYM3, ADAMTS6, RHBDD3, BUB1B, P3H1, TMSB15B, DCTN1, KLHL6, DIRAS3, RNF150, LRRC57, LINC00254, PSMD11, BCAP31, UBL7, KBTBD3, MRPL30, ZNF274, DYNLT3, C11orf40, ZNF846, ISLR2,
MTNAP1, SCAMP4, CXCL17, TEX26, NINL, EGLN1, NAT10, CD244, KLHL20, LOC147093, C12orf57, GORAB, KCNJ8, RPL10A, MIR759, KATNAL2, KRT6A, KCNA2, LARP4, GFPT2, HNF1A-AS1, MDH2, LOC400027, LRG1, PCYT1A,
UXT, TMEM41B, TMEM202, AUTS2, MST1L, P4HB, ENPP1, APBA3, WDR83OS, MIR1471, ANO6, NSA2, PCDHB13, PRICKLE4, AMN, RPP25L, LOC730102, PCAT1, MDP1, ZC3H13, RSRC1, FOXJ3, HARS2, BPNT1, SNORD29,
POLE4, SENP5, HELT, MBLAC2, NEK9, CYB5R5, PRIM2, ZNF621, MRPS21, GBA1, BTF3L4, MRPL3, TRPV5, SIAH3, PJVK, CCAR2, BBS10, DTD2, KEL, GIMAP2, KNSTRN, THG1L, PSMD3, IFT43, ZNF221,
ZNF704, DNAAF11, PSMC4, PRKD1, BCO2, CHMP4C, KIRREL3, YAE1, LOC100507501, RDH13, SZRD1, LDLRAD3, HDAC5, COX6C, STAM, SLC25A26, PCDHGB8P, ZNF841, SUPV3L1, NMNAT1, DDIT3, TLCD4-RWDD3, WBP1, COMMD8, H2AX,
ZNF317, LSM10, VCAN, LOC100128682, UFM1, AACS, HEATR5B, ASB14, BTK, ZNF23, TATDN3, DLGAP4, GP6, DFFA, ARB2A, ARID3C, SLEAR, ZNF692, BSDC1, CPLANE1, NVL, IRF3, E2F8, NSL1, GPR63,
AAR2, VPS35L, OLMALINC, GTF2H1, MPP2, FRAS1, DTD1, ABCG5, ADK, SNHG15, GOSR2, ABHD18, RAB6C, PRUNE1, GYPC, ZNF215, RPLP0, SLC25A45, TFPI2, FARS2, FCGR2A, REPS1, ADAP2, ULBP2, DUSP19,
SPATA2, FANCI, LRP10, UEVLD, NDUFB11, WDR89, NBN, MALSU1, CPVL, LYZL2, RELL2, RARS1, MON1B, REEP3, RPS3, ZBTB40, PRKAA2, LOC100133957, SDE2, DTWD1, LOC151658, RMRP, ITGB3BP, LOC152217, ZMAT2,
ESCO1, TYK2, RFX6, TRIP4, SLC33A1, PPIH, UQCRC2, FTSJ3, IFT172, FBXW11, TRMT61B, MIR371B, CNKSR3, UQCC1, VTN, FAM181B, CYB5B, FNDC5, HINT1, SNORD74, GARS1, H3C2, AKIRIN2-AS1, MED18, ERP29,
FRMD5, SPI1, TSNAX, GSDME, RPL36A, RPF1, POLR3G, AP3M1, OTX2-AS1, KCND2, ACTL10, VPS39, LRRC32, SLC8A3, TMEM252, LDAH, COP1, TPP1, PRR35, TM4SF19-DYNLT2B, CEP120, MPLKIP, LRFN5, ASB8, F3,
MAP2K6, VAV1, METTL13, TEKT1, MIR3655, ZSCAN22, MRPL33, CDC25C, C10orf67, FNTA, DACH2, GAD2, PCNX2, NCEH1, MDC1, PIF1, RHOBTB3, MGAT1, DNAH12, CENPL, CAMK2N2, PCDHGA9, VSTM1, LOC387895, WDR55,
LRRCC1, FOXA3, PSMD12, NCOA7, COL5A3, ODAD4, UBAC2-AS1, CCNK, EIF2B3, CFAP70, DPRX, IGBP1, CHN2, PHETA1, MMUT, RC3H2, RPL36AL, NCOA3, NR2F1, VWA5A, TKFC, WFDC10A, SFRP2, TMEM64, KLB,
GMNN, PRKCA, ALKBH4, PIP4P1, ZBTB6, ZNF180, LOC442421, ACTR6, MN1, CAMK2B, LOC100505835, TBX4, MRPL37, SNORD97, ABCB4, GATC, BIK, LOC644246, SNX3, PIH1D2, NR4A1, SLC30A1, PLOD2, SAA3P, LOC100507250,
LOC649330, TRAPPC13, TMEM132E, ALKBH2, MIR145, PPM1E, ZNF780B, SPATA22, LOC100289361, THUMPD3, LIN37, RPS13, NOTCH2NLA, THSD1P1, CNOT4, CARMN, BATF2, WDR13, SPAG1, PROP1, SUMF1, ZSCAN25, SLC39A3, CCNDBP1, LOC494127,
FUNDC1, ENKUR, CCT4, TIGD7, GPR50, ATL1, FDX2, JPT1, GULP1, RPS20, MAP1LC3C, HCCS, ZNF449, RPL17-C18orf32, TLE2, POLE3, FBXL3, PJA2, MNAT1, LOC100506172, SMAD7, ZFP1, CIMAP1D, COA5, CHMP4A
